# Nifedipine Action Pathway

Organism: Rattus norvegicus
Source: PathWhiz, Enrichment Map gene sets
Note: members projected from human orthologs

Genes (39):
- Abcc8 (ATP binding cassette subfamily C member 8)
- Abcc9 (ATP binding cassette subfamily C member 9)
- Adrb1 (adrenoceptor beta 1)
- Atp1a1 (ATPase Na+/K+ transporting subunit alpha 1)
- Atp1a2 (ATPase Na+/K+ transporting subunit alpha 2)
- Atp1a3 (ATPase Na+/K+ transporting subunit alpha 3)
- Atp1a4 (ATPase Na+/K+ transporting subunit alpha 4)
- Atp1b1 (ATPase Na+/K+ transporting subunit beta 1)
- Atp1b2 (ATPase Na+/K+ transporting subunit beta 2)
- Atp1b3 (ATPase Na+/K+ transporting subunit beta 3)
- Atp2a2 (ATPase sarcoplasmic/endoplasmic reticulum Ca2+ transporting 2)
- Cacna1c (calcium voltage-gated channel subunit alpha1 C)
- Cacna1g (calcium voltage-gated channel subunit alpha1 G)
- Cacna1h (calcium voltage-gated channel subunit alpha1 H)
- Cacna2d2 (calcium voltage-gated channel auxiliary subunit alpha2delta 2)
- Cacnb1 (calcium voltage-gated channel auxiliary subunit beta 1)
- Chrm2 (cholinergic receptor, muscarinic 2)
- Dlg1 (discs large MAGUK scaffold protein 1)
- Fxyd2 (FXYD domain-containing ion transport regulator 2)
- Hcn4 (hyperpolarization activated cyclic nucleotide-gated potassium channel 4)
- Kcna5 (potassium voltage-gated channel subfamily A member 5)
- Kcnd3 (potassium voltage-gated channel subfamily D member 3)
- Kcne1 (potassium voltage-gated channel subfamily E regulatory subunit 1)
- Kcne2 (potassium voltage-gated channel subfamily E regulatory subunit 2)
- Kcnh2 (potassium voltage-gated channel subfamily H member 2)
- Kcnj11 (potassium inwardly-rectifying channel, subfamily J, member 11)
- Kcnj2 (potassium inwardly-rectifying channel, subfamily J, member 2)
- Kcnj3 (potassium inwardly-rectifying channel, subfamily J, member 3)
- Kcnj4 (potassium inwardly-rectifying channel, subfamily J, member 4)
- Kcnj5 (potassium inwardly-rectifying channel, subfamily J, member 5)
- Kcnj8 (potassium inwardly-rectifying channel, subfamily J, member 8)
- Kcnk1 (potassium two pore domain channel subfamily K member 1)
- Kcnq1 (potassium voltage-gated channel subfamily Q member 1)
- Prkaca (protein kinase cAMP-activated catalytic subunit alpha)
- Scn5a (sodium voltage-gated channel alpha subunit 5)
- Slc8a1 (solute carrier family 8 member A1)
- Snta1 (syntrophin, alpha 1)
- Sntb1 (syntrophin, beta 1)
- Tpm2 (tropomyosin 2)

Identifier: PW000394
